ciliary base
Danio rerio, Gene Ontology annotations

Area of the cilium (also called flagellum) where the basal body and the axoneme are anchored to the plasma membrane. The ciliary base encompasses the distal part of the basal body, transition fibers and transition zone and is structurally and functionally very distinct from the rest of the cilium. In this area proteins are sorted and filtered before entering the cilium, and many ciliary proteins localize specifically to this area.

Identifier: GO:0097546
Synonyms: cilial base; cilium base; flagellar base; flagellum base
Parent terms: is a cellular anatomical structure; part of cilium
Aspect: cellular component
Evidence codes: IBA biological aspect of ancestor; IDA direct assay; IEA electronic annotation; ISS sequence or structural similarity

Genes annotated directly (6):
- cep126 (centrosomal protein 126): located in, IEA
- cfap53 (cilia and flagella associated protein 53): located in, IDA PMID:25504577
- cibar1 (CBY1 interacting BAR domain containing 1): located in, ISS
- crocc2 (ciliary rootlet coiled-coil, rootletin family member 2): located in, IDA PMID:25139857
- kif6 (kinesin family member 6): located in, IDA PMID:25139857
- si:dkey-224e22.2 (si:dkey-224e22.2): located in, IDA PMID:25139857

Genes annotated directly: is active in, IBA (7):
- cfap36 (cilia and flagella associated protein 36)
- cfap144 (cilia and flagella associated protein 144)
- dnali1 (dynein, axonemal, light intermediate chain 1)
- ift20 (intraflagellar transport 20 homolog (Chlamydomonas))
- cfap418 (cilia and flagella associated protein 418)
- nphp3 (nephronophthisis 3)
- ift56 (intraflagellar transport 56)
